Disease: chromosome 15q24 deletion syndrome
Species: Rattus norvegicus
Database: Rat Genome Database disease ontology annotations
Description: A chromosomal deletion syndrome that is characterized by dysmorphic facial features, intellectual disability and seizure, has material basis in autosomal dominant inheritance of mutation in the SIN3A gene causing partial deletion of the long arm of chromosome 15.
Identifier: DOID:0060395
Synonyms: 15q24 deletion; 15q24 microdeletion; 15q24 microdeletion syndrome; interstitial deletion of chromosome 15q24; SIN3A-related condition; SIN3A-related intellectual disability syndrome
Parent terms: is a autosomal dominant disease; is a chromosomal deletion syndrome; is a intellectual disability
Evidence codes: ISO sequence orthology

Genes annotated directly (1):
- Sin3a (SIN3 transcription regulator family member A): ISO from OMIM; ISO from ClinVar PMID:25741868
